Organism: Schizosaccharomyces pombe
Source: PomBase single-locus phenotype annotations

Genes whose perturbation gives this phenotype (2):
- php4 (CCAAT-binding factor complex repressor Php4): php4+ (wild_type, Overexpression, Enzyme assay data) PMID:38272226
- SPOM_SPAC12B10.01C (ubiquitin-protein ligase E3): hul6-1 (amino_acid_mutation, Not assayed or wild type, Enzyme assay data) PMID:38272226; hul6delta (deletion, Enzyme assay data) PMID:38272226

Phenotype: decreased oxidative phosphorylation
A cellular process phenotype observed in the vegetative growth phase of the life cycle in which the occurrence of oxidative phosphorylation is decreased.
Identifier: FYPO:0000519
Synonyms: decreased oxidative phosphorylation during vegetative growth; reduced oxidative phosphorylation
Parent terms: is a cellular metabolism phenotype during vegetative growth
